ZNF576 (zinc finger protein 576)
Homo sapiens, ChEA3 tissue library, muscle

Content: genes co-expressed with the factor in samples of this tissue

Co-expressed genes (300):
MRPL53, PCGF1, SMUG1, MTIF3, LAMTOR2, DCPS, TRMT61B, UQCR10, EXOSC5, NAA38, BOLA3, ZCWPW2, NSMCE1, TRAPPC2L, FIS1, BLVRA, COA3, TPRKB, NTMT1, CHCHD1, IFT46, HIKESHI, HDDC2, SHLD1, MRPL43,
WASHC3, MRPL39, KRT10-AS1, ZCRB1, CCDC25, MRPS17, IAH1, MRPL40, TMEM126A, NDUFC2, SIRAL1, RTF2, LACTB2, AIMP1, NDUFAF2, ALKBH3, PTPMT1, ANAPC11, LENG1, THAP1, MRPL21, MICOS10, AMZ2P1, MRPL20, COMMD9,
POLR2F, MRPL33, PTS, TFB2M, UQCC2, NDUFA3, MRPL57, RWDD1, ZMAT2, C1D, TTC1, MRPL24, COX14, PLGRKT, C19orf53, MRPS33, SUGCT, PTRHD1, UQCC3, LSM3, SLIRP, UBE2F, NDUFB6, GTPBP8, RWDD3,
CDADC1, LAMTOR5, BRF2, MRPS10, CCDC167, LCMT1, COX16, SNRNP27, ROMO1, TIMM8B, COMMD3, DPM3, POLR2I, ITGAE, DNAJC19, TMEM186, WDR53, DNAJC12, MRPL51, SDHAF3, RPS16, TIMM10, KGD4, BABAM2, UQCC5,
MCEE, UQCRQ, PSMB6, OXSM, C9orf78, TOMM7, MSL3, RPP21, TATDN3, MRPL27, TMEM60, ELOB, THOC7, VCF2, POLR3K, WDR83OS, MRPS22, NOP10, AK6, EMC4, MRPS18C, PHPT1, METTL5, CGRRF1, MED11,
RIDA, ATP5MK, MRM2, NDUFA2, CYSTM1, ALKBH2, COA6, PDCL3, GLRX2, HMGCL, EIF2B3, NDUFA7, CHCHD5, MRPL45, RNF7, ICAM3, NDUFA12, PAK1IP1, WBP4, MRPL54, CHURC1-FNTB, MRPS18A, NDUFB4, FMC1, SDHAF2,
ZNF830, RPLP1P6, MRPL44, COX7A2, POP5, EEF1AKMT1, SNU13, USE1, MED7, GON7, BLVRB, BPGM, COX17, PEX3, RBM34, EIF2D, GPANK1, NDUFB2, ISY1, BLOC1S2, MRPL14, SCNM1, PLAAT3, C1orf54, PSMB5,
FAM229B, MED31, NDUFC1, C1orf50, THYN1, GTF2H5, PPCS, MBD4, ATP5MG, WDR25, MAD2L1BP, RIOX2, NUDT2, TREX1, RBIS, UBL5, PET100, ZNF271P, LSM5, C1orf174, FSAF1, C2orf76, STX8, MAGOH, HAX1,
FAM204A, FUNDC1, CDC26, MRPS15, TRAPPC2B, CRIPT, TMEM219, CISD3, NSL1, IER3IP1, VPS29, TIMMDC1, POLR2J, MRPL18, ENY2, ZCWPW1, NDUFS4, ATRAID, TSLIG1, PARD6A, LAMTOR4, SLC25A26, MRPL48, TMEM14B, MTRES1,
MRPL11, PPP1R7, PIERCE2, MTCP1, PARK7, SF3B5, KBTBD3, PBDC1, ATP5MJ, COPS9, SAT2, UXT, TXN2, NDUFS5, SYS1, MRPS11, TMEM242, ATP5PF, NEDD8, TIMM23, RNF181, UBE2V2, TMA7, ELP6, RP13-585F24.1,
MRPL47, MRPL22, NAA20, COA4, IFTAP, PIGP, CHMP2A, PSMB10, MRPS14, OSER1, TIMM8A, GTF2A2, MRPL1, CAMLG, TIMM17A, NDUFAF3, SDHAF4, CEP20, EIF4EBP3, APOM, LAGE3, PSMB7, LRIF1, CCDC28A, DCTN3,
FARS2, GABARAPL2, PEX12, RP11-16F15.2, PSMC2, CRADD, NDUFA13, PEX11B, SUPT4H1, EMC3, DHRS7B, SVBP, HINT2, RPS28P7, AMZ2, NDUFA11, UQCR11, TSLIG2, SEM1, PIN4, NDUFAF4, TMEM42, HIGD2A, TMEM258, MLX
